Organism: Homo sapiens
Source: Enrichr library Rummagene signatures
Set type: gene sets mined from supplementary tables of open-access papers
Resource: https://rummagene.com/

Labelled down (153):
GSK3B, ANKRD50, DLX1, ATRN, BBX, NEDD4, PAX9, ATXN1, CHST10, ZNF486, N4BP1, SH2B3, DIP2C, LRCH1, CLCN3, TENT5C, CSRNP2, THAP12, PRDM1, CPEB2, ORMDL1, STX12, MDM4, CIPC, RSBN1,
TET2, TGIF1, IL6R, MFSD8, MAP4K4, NEU1, SERINC1, ATXN7, TMEM131L, MKX, JMJD1C, ZNF735, SYS1, ZNF506, MEF2A, TRERF1, RBL2, PRKCE, KLHL5, USP30, NCOA1, LPGAT1, STK4, WDR37, EIF4E3,
CSNK1G1, ARHGAP5, HIVEP2, TBC1D15, WBP1, ZNF679, CTAGE9, COL11A2, LAMP1, GOLPH3L, CCNG1, PNRC1, ZNF880, CTAGE4, TGFBR2, EOGT, CEP85L, SMN2, CTAGE6, TMEM150C, TMEM120B, TMEM170B, TRAPPC6B, PBRM1, VRK3,
SETD1B, MIA2, RASSF8, RUFY2, OSBPL8, MAP3K9, RETREG2, NEMP1, TNKS2, POM121C, DCP2, ELOVL2, LRIG1, JAK1, MTF1, PNRC2, ZNF287, MYO6, CLASP2, MAP4, TUSC2, FAM107B, SLC38A1, CTAGE8, UVRAG,
TMEM101, TLCD5, HS6ST3, TET3, KDM4A, ZIC4, MADD, FBXO11, ZNRF2, SPTSSB, ATXN7L3, RAPGEF2, WBP2, ZDBF2, RAD17, TXNRD1, ELF2, GLYR1, FAM234B, PGR, MSL2, POM121, CTAGE15, CNOT2, SMN1,
SH3BGR, HOOK2, ATP11B, SRGAP1, MARCKSL1, EPS15, POM121B, ERBB4, CPEB4, ZNF722, FUT9, FZD7, CTAGE1, CTNNBIP1, PCDHA3, ADNP, SESN2, SLC38A2, APPBP2, GPBP1, MCFD2, TXNDC15, ADCY1, MAF, FUT4,
TAOK1, CDC40, ELOA

Gene list: PMC3664824-supp Gkt245 nar-00180-x-2013-File012.xlsx-Table S4-Intersection Of Targetscan Gene List And Down-Regulated Genes In MCF-7 Over-Expressing miR-23b
Study: PMC3664824
